Cellular Response to Lipid (GO:0071396)
Homo sapiens, Enrichr library GO Biological Process 2026

Set type: genes annotated to a Gene Ontology biological process
Resource: http://www.geneontology.org/

Genes (234):
ABCB4, ABL2, ACOD1, ADAM15, ADAM9, ADCY1, ADCY2, ADCY3, ADCY5, ADCY6, ADCY8, ADTRP, AHR, AKR1C3, ANKRD1, AQP1, AR, ATM, ATP1A1, ATP1A2, ATP1A3, AXL, B2M, BCL10, BPI,
BRINP1, BRINP2, BRINP3, CACTIN, CARD16, CASP1, CASP7, CCDC62, CCL2, CCL27, CCL28, CCR5, CD14, CD180, CD200, CD274, CD68, CD80, CD86, CDC73, CDON, CFTR, CHMP5, CREB1, CRHBP,
CTR9, CTSG, CX3CR1, CXCL10, CXCL13, CXCL5, CXCL6, CXCL8, CXCL9, DAB2IP, DEFB104A, DGKQ, EGFR, EPHA3, ESR1, ESR2, FCAR, FES, FFAR2, FFAR3, FZD10, FZD4, FZD7, GBP2, GBP3,
GFI1, GIT1, GNAI1, GPBAR1, GPER1, GPLD1, GSK3B, GSTP1, H2AZ1, HMGB1, HMGB2, HSPA1A, HSPA1B, HSPA8, HTRA2, IL10, IL18, IL18R1, IL18RAP, IL1A, IL1B, IL36A, IL36B, IL36G, IL36RN,
IL37, IL38, IL6, INSIG1, IRGM, IRS1, KAT5, KCNK4, LBP, LCOR, LDOC1, LILRB1, LILRB2, LPL, LTK, LY96, LYN, MAP4K1, MAPK14, MAPK8, MED1, MEF2C, MEIOSIN, MGARP, MGST1,
MIMS2, MMP3, MMP8, MMP9, MYD88, MYOD1, MYOG, NCOA3, NCOA4, NDUFA13, NFKB1, NFKBIB, NFKBIL1, NKX3-1, NLRP3, NLRP7, NOD2, NR1D1, NR1H3, NR1H4, NR3C1, NRIP1, NUGGC, OR51E2, PABPN1,
PAF1, PAX2, PDCD1LG2, PDCD4, PDE4B, PDK3, PDK4, PF4, PF4V1, PID1, PLAA, PLCG2, POU4F1, POU4F2, PPBP, PPM1E, PRKCD, PTK2B, PTK6, PTK7, PYCARD, RAMP3, RARA, RELA, RET,
RHOA, RORA, RORB, RORC, RUVBL2, SBNO2, SELENOS, SERPINE1, SFRP1, SHPK, SLC5A5, SNW1, SOX9, SPHK2, SPP1, SSTR1, SSTR2, STAP1, STRA8, SYK, TBX1, TESC, TFPI, TICAM1, TICAM2,
TLR4, TNF, TNFAIP3, TNFRSF1B, TNFSF4, TNIP1, TNIP2, TNIP3, TRAF6, TREM2, TRIM41, TWF2, UBE2L3, UCP1, UPF1, URI1, VIM, WNT10B, WNT11, WNT2, WNT3, WNT3A, WNT5A, WNT5B, WNT6,
WNT7B, WNT8B, WNT9A, WNT9B, XBP1, ZC3H12A, ZFP36, ZNF35, ZNF703
